Organism: Homo sapiens
Source: Human Phenotype Ontology gene annotations

Genes with this phenotype in their diseases (271):
- AARS1: Trichothiodystrophy (ORPHA:33364, occasional)
- AASS: Saccharopinuria (ORPHA:3124, occasional)
- ABCA2: intellectual developmental disorder with poor growth and with or without seizures or ataxia (OMIM:618808, 2/2)
- ABCB7: X-linked sideroblastic anemia and spinocerebellar ataxia (ORPHA:2802, very frequent)
- ADAR: Familial infantile bilateral striatal necrosis (ORPHA:225154, frequent)
- ADSL: adenylosuccinate lyase deficiency (OMIM:103050)
- AFG3L2: spinocerebellar ataxia type 28 (OMIM:610246, 11/11); Spinocerebellar ataxia type 28 (ORPHA:101109, very frequent); optic atrophy 12 (OMIM:618977, 2/2)
- AHDC1 (AT-hook DNA binding motif containing 1): AHDC1-related intellectual disability - obstructive sleep apnea - mild dysmorphism syndrome (OMIM:615829, 5/13)
- ALDH18A1: hereditary spastic paraplegia 9A (OMIM:601162, 4/15)
- ANO10: autosomal recessive spinocerebellar ataxia 10 (OMIM:613728, 8/8)
- AP1S2: syndromic X-linked intellectual disability 5 (OMIM:304340)
- AP2M1: intellectual developmental disorder 60 with seizures (OMIM:618587, 3/4)
- APTX: ataxia, early-onset, with oculomotor apraxia and hypoalbuminemia (OMIM:208920)
- ARCN1: short stature, rhizomelic, with microcephaly, micrognathia, and developmental delay (OMIM:617164)
- ARID1B: Coffin-Siris syndrome 1 (OMIM:135900, 1/9)
- ARSA: Metachromatic leukodystrophy, late infantile form (ORPHA:309256, frequent)
- ATAD3A: Ocular anomalies-axonal neuropathy-developmental delay syndrome (ORPHA:496790, occasional)
- ATCAY: Cerebellar ataxia, Cayman type (ORPHA:94122, frequent); Cayman type cerebellar ataxia (OMIM:601238, 15/15)
- ATN1: Dentatorubral pallidoluysian atrophy (ORPHA:101, frequent)
- ATP13A2: autosomal recessive spastic paraplegia type 78 (OMIM:617225, 3/5)
- ATP1A2: migraine, familial hemiplegic, 2 (OMIM:602481, 1/8)
- ATP1A3 (ATPase Na+/K+ transporting subunit alpha 3): cerebellar ataxia-areflexia-pes cavus-optic atrophy-sensorineural hearing loss syndrome (OMIM:601338, 6/11); Rapid-onset dystonia-parkinsonism (ORPHA:71517, frequent)
- ATXN10: Spinocerebellar ataxia type 10 (ORPHA:98761, very frequent); spinocerebellar ataxia type 10 (OMIM:603516, 2/2)
- ATXN2: Spinocerebellar ataxia type 2 (ORPHA:98756, frequent)
- ATXN8: Spinocerebellar ataxia type 8 (ORPHA:98760, frequent)
- ATXN8OS: Spinocerebellar ataxia type 8 (ORPHA:98760, frequent)
- B9D1: Joubert syndrome 27 (OMIM:617120, 1/2)
- BEAN1: spinocerebellar ataxia type 31 (OMIM:117210); Spinocerebellar ataxia type 31 (ORPHA:217012, very frequent)
- BRAT1: neurodevelopmental disorder with cerebellar atrophy and with or without seizures (OMIM:618056)
- BSCL2: Progressive encephalopathy-severe neurodegeneration-lipodystrophy syndrome (ORPHA:363400, occasional)
- CACNA1A: Spinocerebellar ataxia type 6 (ORPHA:98758, very frequent)
- CACNA1G: Spinocerebellar ataxia type 42 (ORPHA:458803, frequent)
- CACNA2D2: cerebellar atrophy with seizures and variable developmental delay (OMIM:618501)
- CAMTA1: cerebellar dysfunction with variable cognitive and behavioral abnormalities (OMIM:614756, 1/3)
- CAPN1: autosomal recessive spastic paraplegia type 76 (OMIM:616907, 6/11); Autosomal recessive spastic paraplegia type 76 (ORPHA:488594, frequent)
- CARS1 (cysteinyl-tRNA synthetase 1): Trichothiodystrophy (ORPHA:33364, occasional)
- CAV1: partial lipodystrophy, congenital cataracts, and neurodegeneration syndrome (OMIM:606721)
- CCDC88C: spinocerebellar ataxia type 40 (OMIM:616053, 1/2); Spinocerebellar ataxia type 40 (ORPHA:423275, frequent)
- CDKL5: Atypical Rett syndrome (ORPHA:3095, frequent)
- CHAMP1 (chromosome alignment maintaining phosphoprotein 1): neurodevelopmental disorder with hypotonia, impaired language, and dysmorphic features (OMIM:616579)
- CHMP1A: pontocerebellar hypoplasia type 8 (OMIM:614961, 1/6)
- CIITA: Immunodeficiency by defective expression of MHC class II (ORPHA:572, very rare)
- CLCN2: leukoencephalopathy with mild cerebellar ataxia and white matter edema (OMIM:615651, 2/6)
- CLN8: Northern epilepsy (ORPHA:1947, frequent)
- COA7: spinocerebellar ataxia, autosomal recessive, with axonal neuropathy 3 (OMIM:618387)
- COQ2: Multiple system atrophy, parkinsonian type (ORPHA:98933, occasional); Multiple system atrophy, cerebellar type (ORPHA:227510, frequent)
- COQ4 (coenzyme Q4): Spastic Ataxia 10, Autosomal Recessive (OMIM:620666, 5/13)
- CP: Aceruloplasminemia (ORPHA:48818, frequent)
- CTBP1: hypotonia, ataxia, developmental delay, and tooth enamel defect syndrome (OMIM:617915, 3/3)
- CTSA: brain small vessel disease 6 with leukoencephalopathy (OMIM:621394, 1/1)
- CTSF: neuronal ceroid lipofuscinosis 13 (OMIM:615362, 1/4)
- CUL4B: intellectual developmental disorder, X-linked, syndromic, Cabezas type (OMIM:300354, 6/12)
- CWF19L1: autosomal recessive spinocerebellar ataxia 17 (OMIM:616127, 1/1); Autosomal recessive cerebellar ataxia due to CWF19L1 deficiency (ORPHA:453521, frequent)
- DBR1 (debranching RNA lariats 1): Trichothiodystrophy (ORPHA:33364, occasional)
- DCPS: Al-Raqad syndrome (OMIM:616459, 1/3)
- DEAF1 (DEAF1 transcription factor): Intellectual disability-epilepsy-extrapyramidal syndrome (ORPHA:468620, frequent)
- DKK1: Arnold-Chiari malformation type I (ORPHA:268882, frequent)
- DNAJC3: juvenile-onset diabetes mellitus-central and peripheral neurodegeneration syndrome (OMIM:616192); Juvenile-onset diabetes mellitus-central and peripheral neurodegeneration syndrome (ORPHA:445062, frequent)
- DNAJC6: Atypical juvenile parkinsonism (ORPHA:391411, frequent)
- DOCK3: neurodevelopmental disorder with impaired intellectual development, hypotonia, and ataxia (OMIM:618292, 2/2)
- EBF3: hypotonia, ataxia, and delayed development syndrome (OMIM:617330, 5/7)
- EEF2: spinocerebellar ataxia type 26 (OMIM:609306)
- EEFSEC: neurodevelopmental disorder with progressive spasticity and brain abnormalities (OMIM:621102, 2/9)
- EIF2AK2 (eukaryotic translation initiation factor 2 alpha kinase 2): leukoencephalopathy, developmental delay, and episodic neurologic regression syndrome (OMIM:618877, 4/7)
- EIF2S3: MEHMO syndrome (OMIM:300148)
- ELOVL4: spinocerebellar ataxia type 34 (OMIM:133190, 12/19)
- ELOVL5 (ELOVL fatty acid elongase 5): spinocerebellar ataxia type 38 (OMIM:615957, 9/9); Spinocerebellar ataxia type 38 (ORPHA:423296, very frequent)
- ERBB3: visceral neuropathy, familial, 1, autosomal recessive (OMIM:243180)
- ERCC2: Trichothiodystrophy (ORPHA:33364, occasional)
- ERCC3: Trichothiodystrophy (ORPHA:33364, occasional)
- ERMARD: 6q terminal deletion syndrome (ORPHA:75857, frequent)
- FAT2: spinocerebellar ataxia 45 (OMIM:617769, 1/1)
- FBXO28: developmental and epileptic encephalopathy 100 (OMIM:619777, 1/9)
- FDXR: Optic atrophy-ataxia-peripheral neuropathy-global developmental delay syndrome (ORPHA:543470, occasional); multiple mitochondrial dysfunctions syndrome 9B (OMIM:620887, 3/3)
- FERRY3: intellectual developmental disorder, autosomal recessive 66 (OMIM:618221, 2/8)
- FGF14: spinocerebellar ataxia 27B (OMIM:620174, 113/118); Spinocerebellar ataxia type 27A (ORPHA:98764, frequent); spinocerebellar ataxia 27A (OMIM:193003, 11/14)
- FLVCR1: Posterior column ataxia-retinitis pigmentosa syndrome (ORPHA:88628, frequent)
- FMR1 (fragile X messenger ribonucleoprotein 1): Fragile X-associated tremor/ataxia syndrome (ORPHA:93256, very frequent); fragile X-associated tremor/ataxia syndrome (OMIM:300623)
- FXN: Friedreich ataxia (ORPHA:95, obligate); Friedreich ataxia 1 (OMIM:229300)
- FZR1: developmental and epileptic encephalopathy 109 (OMIM:620145, 3/3)
- GABBR2: Atypical Rett syndrome (ORPHA:3095, frequent)
- GBA2: Autosomal recessive cerebellar ataxia with late-onset spasticity (ORPHA:352641, frequent)
- GCH1: dystonia 5 (OMIM:128230, 2/4); Autosomal dominant dopa-responsive dystonia (ORPHA:98808, frequent)
- GDAP2: spinocerebellar ataxia, autosomal recessive 27 (OMIM:618369, 1/2)
- GPAA1: Neurodevelopmental delay-seizures-ophthalmic anomalies-osteopenia-cerebellar atrophy syndrome (ORPHA:529665, frequent); glycosylphosphatidylinositol biosynthesis defect 15 (OMIM:617810, 7/7)
- GRIA2: neurodevelopmental disorder with language impairment and behavioral abnormalities (OMIM:618917, 1/22)
- GRID2: autosomal recessive spinocerebellar ataxia 18 (OMIM:616204)
- GRIK2: neurodevelopmental disorder with impaired language and ataxia and with or without seizures (OMIM:619580, 4/12)
- GRIN2A: Landau-Kleffner syndrome (ORPHA:98818, occasional)
- GRM1: autosomal recessive spinocerebellar ataxia 13 (OMIM:614831, 10/10); spinocerebellar ataxia 44 (OMIM:617691, 3/3); Autosomal recessive congenital cerebellar ataxia due to MGLUR1 deficiency (ORPHA:324262, very frequent)
- GTF2E2: Trichothiodystrophy (ORPHA:33364, occasional)
- GTF2H5: Trichothiodystrophy (ORPHA:33364, occasional)
- GTF3C3: neurodevelopmental disorder with dysmorphic facies, brain anomalies, and seizures (OMIM:621201, 1/1)
- HERC1: macrocephaly, dysmorphic facies, and psychomotor retardation (OMIM:617011, 2/2); Megalencephaly-severe kyphoscoliosis-overgrowth syndrome (ORPHA:457359, frequent)
- HEXB: Sandhoff disease, adult form (ORPHA:309169, frequent)
- HIVEP2: intellectual developmental disorder, autosomal dominant 43 (OMIM:616977, 1/1)
- HLA-DQB1: inherited Creutzfeldt-Jakob disease (OMIM:123400)
- HPDL: spastic paraplegia 83, autosomal recessive (OMIM:619027, 2/5)
- HSD17B4 (hydroxysteroid 17-beta dehydrogenase 4): Perrault syndrome 1 (OMIM:233400)
- HTT: Juvenile Huntington disease (ORPHA:248111, frequent); Huntington disease (OMIM:143100)
- IFRD1: Spinocerebellar ataxia type 18 (ORPHA:98771, very frequent)
- IMPDH2: Autosomal dominant dopa-responsive dystonia (ORPHA:98808, frequent)
- IQSEC1: intellectual developmental disorder with short stature and behavioral abnormalities (OMIM:618687, 1/5)
- ITPR1: Spinocerebellar ataxia type 15/16 (ORPHA:98769, frequent); spinocerebellar ataxia type 29 (OMIM:117360, 6/13); Spinocerebellar ataxia type 29 (ORPHA:208513, very frequent); 1 more
- JKAMP: neurodevelopmental disorder with seizures and impaired intellectual and language development (OMIM:621533, 1/1)
- KCNC3: Spinocerebellar ataxia type 13 (ORPHA:98768, frequent); spinocerebellar ataxia type 13 (OMIM:605259, 12/12)
- KCND3: spinocerebellar ataxia type 19/22 (OMIM:607346, 16/16)
- KDM5B: intellectual developmental disorder, autosomal recessive 65 (OMIM:618109, 1/3)
- KIF1C: Autosomal spastic paraplegia type 58 (ORPHA:397946, very frequent); spastic ataxia 2 (OMIM:611302, 7/7)
- KLC4 (kinesin light chain 4): early-childhood-onset neurodegeneration with retinitis pigmentosa, sensorineural hearing loss, and demyelinating peripheral neuropathy (OMIM:621129, 1/1)
- LARS2: Perrault syndrome 4 (OMIM:615300, 1/17)
- LETM1: neurodegeneration, childhood-onset, with multisystem involvement due to mitochondrial dysfunction (OMIM:620089, 3/9)
- LITAF (lipopolysaccharide induced TNF factor): Charcot-Marie-Tooth disease type 1C (OMIM:601098, 2/2)
- LMNB1 (lamin B1): Adult-onset autosomal dominant leukodystrophy (ORPHA:99027, frequent)
- LMNB2: progressive myoclonic epilepsy type 9 (OMIM:616540, 2/2)
- LNPK: neurodevelopmental disorder with epilepsy and hypoplasia of the corpus callosum (OMIM:618090, 1/3)
- LRRC7: autosomal dominant intellectual developmental disorder 77 (OMIM:621415, 2/2)
- MAB21L1: cerebellar, ocular, craniofacial, and genital syndrome (OMIM:618479)
- MAN2B1 (mannosidase alpha class 2B member 1): alpha-mannosidosis (OMIM:248500)
- MARS2: spastic ataxia 3 (OMIM:611390); Autosomal recessive spastic ataxia with leukoencephalopathy (ORPHA:314603, frequent)
- MECP2: Rett syndrome (OMIM:312750); Atypical Rett syndrome (ORPHA:3095, frequent)
- MED16: Guillouet-Gordon syndrome (OMIM:621220, 1/1)
- MME: Spinocerebellar ataxia type 43 (ORPHA:497764, frequent); spinocerebellar ataxia 43 (OMIM:617018, 1/7)
- MORC2: Charcot-Marie-Tooth disease axonal type 2Z (OMIM:616688, 1/4)
- MPLKIP: Trichothiodystrophy (ORPHA:33364, occasional)
- MPZ: Charcot-Marie-Tooth disease (OMIM:180800); Roussy-Lévy syndrome (ORPHA:3115, frequent)
- MRE11: ataxia-telangiectasia-like disorder 1 (OMIM:604391, 1/2); Ataxia-telangiectasia-like disorder (ORPHA:251347, frequent)
- MSL2: Karayol-Borroto-Haghshenas neurodevelopmental syndrome (OMIM:620985, 1/1)
- MT-ATP6 (mitochondrially encoded ATP synthase 6): Mitochondrial DNA-associated Leigh syndrome (ORPHA:255210, frequent); Familial infantile bilateral striatal necrosis (ORPHA:225154, frequent)
- MT-ND1: Mitochondrial DNA-associated Leigh syndrome (ORPHA:255210, frequent)
- MT-ND2: Mitochondrial DNA-associated Leigh syndrome (ORPHA:255210, frequent)
- MT-ND3: Mitochondrial DNA-associated Leigh syndrome (ORPHA:255210, frequent)
- MT-ND4: Mitochondrial DNA-associated Leigh syndrome (ORPHA:255210, frequent)
- MT-ND5: Mitochondrial DNA-associated Leigh syndrome (ORPHA:255210, frequent)
- MT-ND6: Mitochondrial DNA-associated Leigh syndrome (ORPHA:255210, frequent)
- MT-TK: Mitochondrial DNA-associated Leigh syndrome (ORPHA:255210, frequent)
- MT-TL1: Mitochondrial DNA-associated Leigh syndrome (ORPHA:255210, frequent)
- MT-TV: Mitochondrial DNA-associated Leigh syndrome (ORPHA:255210, frequent)
- MT-TW: Mitochondrial DNA-associated Leigh syndrome (ORPHA:255210, frequent)
- MTPAP: spastic ataxia 4 (OMIM:613672, 6/6)
- MTTP: Abetalipoproteinemia (ORPHA:14, occasional)
- NAA20: intellectual developmental disorder, autosomal recessive 73 (OMIM:619717, 1/5)
- NAA80 (N-alpha-acetyltransferase 80, NatH catalytic subunit): auroneurodental syndrome (OMIM:620830, 1/2)
- NARS1: neurodevelopmental disorder with microcephaly, impaired language, epilepsy, and gait abnormalities (OMIM:619092, 4/7)
- NAXD: NAD(P)HX dehydratase deficiency (OMIM:618321, 1/6)
- NEFL: Charcot-Marie-Tooth disease type 1F (ORPHA:101085, frequent)
- NOP56: spinocerebellar ataxia type 36 (OMIM:614153)
- NOTCH3: autosomal recessive cerebral arteriopathy with subcortical infarcts and leukoencephalopathy 1 (OMIM:621295, 1/1)
- NPC1: Niemann-Pick disease, type C1 (OMIM:257220, 4/4)
- NR4A2: Autosomal dominant dopa-responsive dystonia (ORPHA:98808, frequent)
- NSUN2: intellectual developmental disorder, autosomal recessive 5 (OMIM:611091, 1/1)
- NTNG1: Atypical Rett syndrome (ORPHA:3095, frequent)
- NUP54: Familial infantile bilateral striatal necrosis (ORPHA:225154, frequent)
- NUP62: Familial infantile bilateral striatal necrosis (ORPHA:225154, frequent)
- NUS1: intellectual developmental disorder, autosomal dominant 55, with seizures (OMIM:617831, 1/3)
- OGDH: oxoglutaricaciduria (OMIM:203740, 1/2)
- OPHN1: intellectual developmental disorder, X-linked, syndromic, Billuart type (OMIM:300486)
- PAK1 (p21 (RAC1) activated kinase 1): intellectual developmental disorder with macrocephaly, seizures, and speech delay (OMIM:618158, 2/2)
- PCNA: PCNA-related progressive neurodegenerative photosensitivity syndrome (ORPHA:438134, very frequent)
- PDP1 (pyruvate dehydrogenase phosphatase catalytic subunit 1): pyruvate dehydrogenase phosphatase deficiency (OMIM:608782)
- PDYN (prodynorphin): spinocerebellar ataxia type 23 (OMIM:610245, 8/9); Spinocerebellar ataxia type 23 (ORPHA:101108, very frequent)
- PEX10: peroxisome biogenesis disorder 6B (OMIM:614871, 2/3)
- PEX16: peroxisome biogenesis disorder 8B (OMIM:614877, 1/4)
- PEX6: Autosomal recessive spinocerebellar ataxia-blindness-deafness syndrome (ORPHA:95433, frequent)
- PIGG: Early-onset epilepsy-intellectual disability-brain anomalies syndrome (ORPHA:488635, frequent)
- PIGL: CHIME syndrome (OMIM:280000, 1/2)
- PLA2G6: neurodegeneration with brain iron accumulation 2B (OMIM:610217)
- PLD3: spinocerebellar ataxia 46 (OMIM:617770)
- PMP22: Charcot-Marie-Tooth disease (OMIM:180800); Roussy-Lévy syndrome (ORPHA:3115, frequent); Acute inflammatory demyelinating polyradiculoneuropathy (ORPHA:98916)
- PMPCA: Autosomal recessive cerebelloparenchymal disorder type 3 (ORPHA:1170, very frequent); autosomal recessive spinocerebellar ataxia 2 (OMIM:213200, 17/17)
- PNPLA6: Autosomal recessive spastic paraplegia type 39 (ORPHA:139480, occasional); Oliver-McFarlane syndrome (OMIM:275400, 1/1); Boucher-Neuhauser syndrome (OMIM:215470, 9/10)
- PNPT1: Spinocerebellar ataxia type 25 (ORPHA:101111, frequent)
- PODXL: Atypical juvenile parkinsonism (ORPHA:391411, frequent)
- POLG (DNA polymerase gamma, catalytic subunit): sensory ataxic neuropathy, dysarthria, and ophthalmoparesis (OMIM:607459, 1/1); Autosomal dominant progressive external ophthalmoplegia (ORPHA:254892, occasional); progressive external ophthalmoplegia with mitochondrial DNA deletions, autosomal recessive 1 (OMIM:258450, 1/1); 3 more
- POLG2: Autosomal dominant progressive external ophthalmoplegia (ORPHA:254892, occasional)
- POLR1A: leukodystrophy, hypomyelinating, 27 (OMIM:620675, 1/4)
- POLR3B: leukodystrophy, hypomyelinating, 8, with or without oligodontia and/or hypogonadotropic hypogonadism (OMIM:614381, 1/1)
- POU3F4: Xq21 microdeletion syndrome (ORPHA:1435, frequent)
- PPP1R15B: microcephaly, short stature, and impaired glucose metabolism 2 (OMIM:616817)
- PPP1R21: neurodevelopmental disorder with hypotonia, facial dysmorphism, and brain abnormalities (OMIM:619383, 2/6)
- PPP2R1A: Houge-Janssens syndrome 2 (OMIM:616362, 2/2)
- PPP2R5D: Houge-Janssens syndrome 1 (OMIM:616355, 5/9)
- PRDM13: cerebellar dysfunction, impaired intellectual development, and hypogonadotropic hypogonadism (OMIM:619761, 1/3)
- PRDX3: spinocerebellar ataxia, autosomal recessive 32 (OMIM:619862, 5/5)
- PRKCG (protein kinase C gamma): Spinocerebellar ataxia type 14 (ORPHA:98763, very frequent); spinocerebellar ataxia type 14 (OMIM:605361)
- PRKN: autosomal recessive juvenile Parkinson disease 2 (OMIM:600116, 1/3)
- PRNP (prion protein (Kanno blood group)): Inherited Creutzfeldt-Jakob disease (ORPHA:282166, frequent); Gerstmann-Straussler-Scheinker syndrome (ORPHA:356, very frequent); Huntington disease-like 1 (ORPHA:157941, frequent); 2 more
- PRX: Charcot-Marie-Tooth disease type 4F (OMIM:614895)
- PSAP: metachromatic leukodystrophy due to saposin B deficiency (OMIM:249900); Metachromatic leukodystrophy, late infantile form (ORPHA:309256, frequent)
- RAB11B: neurodevelopmental disorder with ataxic gait, absent speech, and decreased cortical white matter (OMIM:617807, 2/3)
- RAB3A: Spinocerebellar ataxia 52 (OMIM:621535, 14/14)
- RFC1: Cerebellar ataxia with neuropathy and bilateral vestibular areflexia syndrome (ORPHA:504476, frequent); cerebellar ataxia with neuropathy and bilateral vestibular areflexia syndrome (OMIM:614575, 39/39)
- RFX5: Immunodeficiency by defective expression of MHC class II (ORPHA:572, very rare)
- RFXANK (regulatory factor X associated ankyrin containing protein): Immunodeficiency by defective expression of MHC class II (ORPHA:572, very rare)
- RFXAP: Immunodeficiency by defective expression of MHC class II (ORPHA:572, very rare)
- RNF113A: Trichothiodystrophy (ORPHA:33364, occasional); trichothiodystrophy 5, nonphotosensitive (OMIM:300953, 2/2)
- RNF170: autosomal dominant sensory ataxia 1 (OMIM:608984, 2/2)
- RNU12 (RNA, U12 small nuclear): autosomal recessive spinocerebellar ataxia 33 (OMIM:620208, 6/6); Congenital cerebellar ataxia due to RNU12 mutation (ORPHA:512260, frequent)
- RNU2-2: developmental and epileptic encephalopathy 119 (OMIM:621304, 3/3)
- RPL10: intellectual developmental disorder, X-linked, syndromic 35 (OMIM:300998, 2/2)
- RRM2B: progressive external ophthalmoplegia with mitochondrial DNA deletions, autosomal dominant 5 (OMIM:613077, occasional); Autosomal dominant progressive external ophthalmoplegia (ORPHA:254892, occasional); mitochondrial DNA depletion syndrome 8a (OMIM:612075)
- RUBCN: autosomal recessive spinocerebellar ataxia 15 (OMIM:615705, 2/2); Autosomal recessive cerebellar ataxia-epilepsy-intellectual disability syndrome due to RUBCN deficiency (ORPHA:404499, very frequent)
- SACS (sacsin molecular chaperone): Autosomal recessive spastic ataxia of Charlevoix-Saguenay (ORPHA:98, occasional)
- SCARB2: action myoclonus-renal failure syndrome (OMIM:254900)
- SCN8A: cognitive impairment with or without cerebellar ataxia (OMIM:614306, 1/2)
- SCO2: cardioencephalomyopathy, fatal infantile, due to cytochrome c oxidase deficiency 1 (OMIM:604377, 2/2)
- SCYL1: acute infantile liver failure-cerebellar ataxia-peripheral sensory motor neuropathy syndrome (OMIM:616719, 3/3); Acute infantile liver failure-cerebellar ataxia-peripheral sensory motor neuropathy syndrome (ORPHA:466794, frequent)
- SDHA: neurodegeneration with ataxia and late-onset optic atrophy (OMIM:619259, 2/2)
- SEL1L: progressive ataxia absent speech neurodevelopmental disorder with poor growth and dysmorphic facies (OMIM:621067, 1/1)
- SETX: spinocerebellar ataxia, autosomal recessive, with axonal neuropathy 2 (OMIM:606002, 23/28)
- SH3TC2: Charcot-Marie-Tooth disease type 4C (ORPHA:99949, frequent)
- SIL1: Marinesco-Sjogren syndrome (OMIM:248800)
- SKOR2: Valence-Farazi cerebellar ataxia syndrome (OMIM:621386, 6/7)
- SLC19A3: biotin-responsive basal ganglia disease (OMIM:607483, 1/2)
- SLC25A4: Autosomal dominant progressive external ophthalmoplegia (ORPHA:254892, occasional)
- SLC25A46: neuropathy, hereditary motor and sensory, type 6B (OMIM:616505, 1/6)
- SLC2A1: encephalopathy due to GLUT1 deficiency (OMIM:606777, 1/1)
- SLC9A1: Lichtenstein-Knorr syndrome (OMIM:616291, 3/3)
- SLC9A6: Christianson syndrome (ORPHA:85278, frequent)
- SMARCA2: intellectual disability-sparse hair-brachydactyly syndrome (OMIM:601358, 1/3)
- SMC1A (structural maintenance of chromosomes 1A): Atypical Rett syndrome (ORPHA:3095, frequent)
- SPG7: hereditary spastic paraplegia 7 (OMIM:607259)
- SPTBN2: autosomal recessive spinocerebellar ataxia 14 (OMIM:615386); spinocerebellar ataxia type 5 (OMIM:600224)
- SQSTM1: neurodegeneration with ataxia, dystonia, and gaze palsy, childhood-onset (OMIM:617145)
- STUB1: spinocerebellar ataxia 48 (OMIM:618093, 2/8)
- SYNE1: autosomal recessive ataxia, Beauce type (OMIM:610743, 52/53)
- SYNJ1: Atypical juvenile parkinsonism (ORPHA:391411, frequent)
- TANGO2 (transport and golgi organization 2 homolog): recurrent metabolic encephalomyopathic crises-rhabdomyolysis-cardiac arrhythmia-intellectual disability syndrome (OMIM:616878)
- TARS1: Trichothiodystrophy (ORPHA:33364, occasional)
- TBC1D24: familial infantile myoclonic epilepsy (OMIM:605021, 2/4)
- TBC1D2B: neurodevelopmental disorder with seizures and gingival overgrowth (OMIM:619323, 2/4)
- TBP (TATA-box binding protein): spinocerebellar ataxia type 17 (OMIM:607136)
- TCF4 (transcription factor 4): Pitt-Hopkins syndrome (OMIM:610954); Pitt-Hopkins syndrome (ORPHA:2896, frequent)
- TECPR2: hereditary spastic paraplegia 49 (OMIM:615031, 4/4); Hereditary sensory and autonomic neuropathy due to TECPR2 mutation (ORPHA:320385, frequent)
- TEFM: combined oxidative phosphorylation deficiency 58 (OMIM:620451, 2/7)
- TGM6: Spinocerebellar ataxia type 35 (ORPHA:276193, frequent)
- TH: TH-deficient dopa-responsive dystonia (OMIM:605407); Autosomal recessive dopa-responsive dystonia (ORPHA:101150, frequent)
- THAP11: Spinocerebellar Ataxia 51 (OMIM:620947, 5/5)
- THG1L: spinocerebellar ataxia, autosomal recessive 28 (OMIM:618800)
- TM2D3: neurocardiorenal malformation syndrome (OMIM:621379, 1/1)
- TMEM106B: leukodystrophy, hypomyelinating, 16 (OMIM:617964, 2/4)
- TMEM163: leukodystrophy, hypomyelinating, 25 (OMIM:620243, 2/4)
- TMEM240: Spinocerebellar ataxia type 21 (ORPHA:98773, very frequent); spinocerebellar ataxia type 21 (OMIM:607454, 5/5)
- TMEM63B: developmental and epileptic encephalopathy 118 (OMIM:621250, 1/1)
- TPK1: childhood encephalopathy due to thiamine pyrophosphokinase deficiency (OMIM:614458, 1/5)
- TPP1: autosomal recessive spinocerebellar ataxia 7 (OMIM:609270, 1/6)
- TPR: intellectual developmental disorder, autosomal recessive 79 (OMIM:620393, 1/2)
- TRA2B: Ramond-Elliott neurodevelopmental syndrome (OMIM:621421, 1/1)
- TRAPPC6B: neurodevelopmental disorder with microcephaly, epilepsy, and brain atrophy (OMIM:617862, 2/6)
- TRIO: Micrognathia-recurrent infections-behavioral abnormalities-mild intellectual disability syndrome (ORPHA:476126, occasional)
- TRPC3: Spinocerebellar ataxia type 41 (ORPHA:458798, frequent); spinocerebellar ataxia type 41 (OMIM:616410, 1/1)
- TSPOAP1: Autosomal recessive dopa-responsive dystonia (ORPHA:101150, frequent)
- TTBK2: spinocerebellar ataxia type 11 (OMIM:604432, 21/21)
- TTC19 (tetratricopeptide repeat domain 19): mitochondrial complex III deficiency nuclear type 2 (OMIM:615157, 3/4)
- TTI1: neurodevelopmental disorder with microcephaly and movement abnormalities (OMIM:620445, 3/11)
- TUBB4A: torsion dystonia 4 (OMIM:128101)
- TWNK: sensory ataxic neuropathy, dysarthria, and ophthalmoparesis (OMIM:607459, 1/1); Autosomal dominant progressive external ophthalmoplegia (ORPHA:254892, occasional); Sensory ataxic neuropathy-dysarthria-ophthalmoparesis syndrome (ORPHA:70595, frequent)
- UBA5: spinocerebellar ataxia, autosomal recessive 24 (OMIM:617133, 2/2)
- UBTF: Childhood-onset motor and cognitive regression syndrome with extrapyramidal movement disorder (ORPHA:500180, frequent)
- UCHL1: spastic paraplegia 79A, autosomal dominant, with ataxia (OMIM:620221, 28/31)
- UNC13A (unc-13 homolog A): neurodevelopmental disorder with speech delay, movement abnormalities, and seizures (OMIM:621456, 1/1)
- UROC1: urocanic aciduria (OMIM:276880, 1/1); Urocanic aciduria (ORPHA:210128, very frequent)
- VLDLR: cerebellar ataxia, impaired intellectual development, and dysequilibrium syndrome 1 (OMIM:224050)
- VPS13D: Autosomal recessive cerebellar ataxia-movement disorder syndrome (ORPHA:95434, very frequent); autosomal recessive cerebellar ataxia-saccadic intrusion syndrome (OMIM:607317, 8/9)
- VPS41: Autosomal recessive cerebellar ataxia-movement disorder syndrome (ORPHA:95434, very frequent)
- VPS51: pontocerebellar hypoplasia, type 13 (OMIM:618606)
- WDR26: Intellectual disability-seizures-abnormal gait-facial dysmorphism syndrome (ORPHA:513456, occasional)
- WDR81: cerebellar ataxia, impaired intellectual development, and dysequilibrium syndrome 2 (OMIM:610185, 1/2)
- WWOX: Autosomal recessive cerebellar ataxia-epilepsy-intellectual disability syndrome due to WWOX deficiency (ORPHA:284282, very frequent); autosomal recessive spinocerebellar ataxia 12 (OMIM:614322, 14/14)
- XRCC1 (X-ray repair cross complementing 1): spinocerebellar ataxia, autosomal recessive 26 (OMIM:617633, 1/1)
- ZFPM2: diaphragmatic hernia 3 (OMIM:610187, 1/1)

Genes in whose patients this phenotype was looked for and not seen (4):
- AQP4 (aquaporin 4): megalencephalic leukoencephalopathy with subcortical cysts 4, remitting (OMIM:620448, 0/2)
- PPFIA3 (PPFI scaffold protein A3): PPFIA3-related neurodevelopmental disorder (OMIM:621122, 0/5)
- REEP2 (receptor accessory protein 2): spastic paraplegia 72b, autosomal recessive (OMIM:620606, 0/4)
- NFU1 (NFU1 iron-sulfur cluster scaffold): hereditary spastic paraplegia 93 (OMIM:620938, 0/16)

Further genes annotated to more specific terms (12):
SCN1A, GABRG2, SCN1B, PCDH19, PRRT2, ATXN3, GJB1, FA2H, SCN9A, SCN2A, GABRA1, UBE3A

Phenotype: Gait ataxia
A type of ataxia characterized by the impairment of the ability to coordinate the movements required for normal walking. Gait ataxia is characteirzed by a wide-based staggering gait with a tendency to fall.
Identifier: HP:0002066
Synonyms: Ataxia of gait; Ataxic gait; Inability to coordinate movements when walking
Parent terms: is a Ataxia; is a Gait disturbance
Child terms with annotated genes: Progressive gait ataxia (29)
